negative regulation of glycine import across plasma membrane (GO:1900924)
Mus musculus, miEAA, GO Annotations indirect mature

microRNAs (4):
mmu-miR-1193-3p, mmu-miR-181a-5p, mmu-miR-223-3p, mmu-miR-664-3p
